# PMC7377892-aging-12-103384-s003..xlsx-UP-About vas-Gene Name

Organism: Homo sapiens
Source: Enrichr library Rummagene signatures
Set type: gene sets mined from supplementary tables of open-access papers
Resource: https://rummagene.com/

Labelled up (25):
ANXA5, C3, CCN1, CDH2, COL1A2, COL3A1, COL4A1, COL4A2, DCN, GLO1, INHBA, LGALS1, LOXL2, LTBP1, MMP14, MYDGF, MYH9, MYL9, NRP1, PDGFD, PROCR, SERPINE1, SERPINE2, SERPINF1, SRPX2

Study: PMC7377892
